ITM2B (Homo sapiens): relations recorded in curated interaction databases

ITM2B interacts with AHCY (IntAct) [PMID 28877994]; AMIGO1 (IntAct/BioGRID) [PMID 26186194, 28514442]; APP (IntAct/HPRD) [PMID 16027166, 32814053]; ATF6B (BioGRID) [PMID 26186194]; ATP2A1 (BioGRID) [PMID 34079125]; B3GAT1 (BioGRID) [PMID 34079125]; B4GALNT1 (IntAct/BioGRID) [PMID 26186194, 28514442, 33961781]; BACE1 (IntAct) [PMID 23701002]; BCL2 (BioGRID/HPRD) [PMID 12082633]; BCL2L13 (IntAct) [PMID 31515488]; BIRC3 (BioGRID) [PMID 30948266]; BNIP3 (IntAct) [PMID 31515488]; BTN2A2 (IntAct/BioGRID) [PMID 26186194, 28514442, 33961781]; CA9 (BioGRID) [PMID 28692057]; CACNA2D1 (BioGRID) [PMID 26186194]; CANT1 (BioGRID) [PMID 33961781]; CANX (BioGRID) [PMID 35271311]; CAV1 (BioGRID) [PMID 34079125]; CD1B (BioGRID) [PMID 33961781]; CEACAM21 (BioGRID) [PMID 33961781]; CFTR (IntAct) [PMID 36012204]; CHST12 (IntAct/BioGRID) [PMID 26186194, 28514442, 33961781]; CLEC4D (BioGRID) [PMID 34709727]; CLEC4E (BioGRID) [PMID 34709727]; CREB3 (IntAct/BioGRID) [PMID 21516116, 31515488].
ITM2B interacts with CTSL (BioGRID) [PMID 34709727]; CTTN (IntAct) [PMID 28877994]; DCBLD2 (IntAct/BioGRID) [PMID 26186194, 28514442, 33961781]; DCT (BioGRID) [PMID 33961781]; DISC1 (IntAct) [PMID 31413325]; DKKL1 (BioGRID) [PMID 33961781]; DNAJC5 (BioGRID) [PMID 33957083]; EBAG9 (BioGRID) [PMID 34079125]; ERGIC2 (BioGRID) [PMID 34079125]; ESR1 (IntAct/BioGRID) [PMID 31527615]; ESR2 (BioGRID) [PMID 29509190]; FAM234B (BioGRID) [PMID 26186194]; FCGRT (IntAct/BioGRID) [PMID 28514442, 33961781]; FGFR1 (IntAct/BioGRID) [PMID 35384245]; FLT4 (IntAct/BioGRID) [PMID 35384245]; GLG1 (BioGRID) [PMID 26186194]; HLA-A (IntAct/BioGRID) [PMID 26186194, 28514442]; HLA-B (BioGRID) [PMID 33961781]; HLA-C (BioGRID) [PMID 33961781]; HLA-DRB3 (BioGRID) [PMID 33961781]; HNF1A (BIND) [PMID 14988562]; HRAS (IntAct/BioGRID) [PMID 30194290]; HS6ST1 (BioGRID) [PMID 26186194, 33961781]; HSCB (IntAct/BioGRID) [PMID 28380382]; ICAM2 (BioGRID) [PMID 33961781].
ITM2B interacts with IFITM3 (BioGRID) [PMID 34709727]; IGSF8 (BioGRID) [PMID 33961781]; IL1R2 (BioGRID) [PMID 33961781]; IL20RB (BioGRID) [PMID 33961781]; IL27RA (BioGRID) [PMID 33961781]; KASH5 (IntAct/BioGRID) [PMID 25416956]; KIF18A (IntAct/BioGRID) [PMID 26496610]; KLRC1 (IntAct) [PMID 32814053]; KRAS (IntAct/BioGRID) [PMID 30194290]; LAMP1 (BioGRID) [PMID 34079125]; LMBR1L (BioGRID) [PMID 31073040]; LMNA (BioGRID) [PMID 24623722]; LRFN3 (BioGRID) [PMID 26186194]; LRRN4CL (BioGRID) [PMID 33961781]; MET (IntAct/BioGRID) [PMID 35384245]; MICA (BioGRID) [PMID 33961781]; MR1 (BioGRID) [PMID 26186194]; NAALADL2 (IntAct/BioGRID) [PMID 25416956]; NAPA (IntAct) [PMID 28877994]; NAPG (IntAct) [PMID 28877994]; NRAS (IntAct/BioGRID) [PMID 30194290]; NRBP1 (BioGRID) [PMID 32160551]; NSG2 (BioGRID) [PMID 33961781]; NTRK3 (IntAct/BioGRID) [PMID 35384245]; PCDHB3 (BioGRID) [PMID 33961781].
ITM2B interacts with PDCD1LG2 (BioGRID) [PMID 33961781]; PGAP1 (BioGRID) [PMID 26186194]; PHGDH (IntAct) [PMID 28877994]; PLEKHA7 (IntAct) [PMID 28877994]; POU5F1 (BioGRID) [PMID 26687479]; PROM1 (IntAct) [PMID 23084749]; RAB3C (IntAct) [PMID 32814053]; RAB5A (BioGRID) [PMID 34079125]; RAC3 (BioGRID) [PMID 31871319]; RHOH (BioGRID) [PMID 31871319]; RHOJ (BioGRID) [PMID 31871319]; RHOQ (BioGRID) [PMID 31871319]; RHOU (BioGRID) [PMID 31871319]; RND2 (BioGRID) [PMID 31871319]; RNF128 (BioGRID) [PMID 32614325]; RPN1 (IntAct) [PMID 28877994]; RPRD1B (IntAct) [PMID 28877994]; RPSA (IntAct) [PMID 28877994]; RRBP1 (IntAct) [PMID 28877994]; RSPRY1 (IntAct) [PMID 28877994]; RYK (BioGRID) [PMID 21875946]; SAFB (IntAct) [PMID 28877994]; SDC4 (IntAct) [PMID 28877994]; SEC13 (IntAct) [PMID 28877994]; SEC23A (IntAct) [PMID 28877994].
ITM2B interacts with SEC23B (IntAct) [PMID 28877994]; SEC24C (IntAct) [PMID 28877994]; SEH1L (IntAct) [PMID 28877994]; SEMA4F (IntAct/BioGRID) [PMID 26186194, 28514442, 33961781]; SEMA6A (IntAct/BioGRID) [PMID 26186194, 28514442, 33961781]; SEMA7A (IntAct) [PMID 28877994]; SEPHS1 (IntAct) [PMID 28877994]; SEPTIN2 (IntAct) [PMID 28877994]; SEPTIN7 (IntAct) [PMID 28877994]; SERPINH1 (IntAct) [PMID 28877994]; SET (IntAct) [PMID 28877994]; SETD1A (IntAct) [PMID 28877994]; SF1 (IntAct) [PMID 28877994]; SFPQ (IntAct) [PMID 28877994]; SGCA (BioGRID) [PMID 33961781]; SGF29 (IntAct) [PMID 28877994]; SGTA (IntAct) [PMID 28877994]; SH3GL1 (IntAct) [PMID 28877994]; SH3KBP1 (IntAct) [PMID 28877994]; SHKBP1 (IntAct) [PMID 28877994]; SIGLECL1 (BioGRID) [PMID 33961781]; SIPA1L3 (IntAct) [PMID 28877994]; SLBP (IntAct) [PMID 28877994]; SLC2A9 (IntAct) [PMID 31695625]; SMN1 (IntAct) [PMID 28877994].
ITM2B interacts with SMN2 (IntAct) [PMID 28877994]; SMTN (IntAct) [PMID 28877994]; SNRNP70 (IntAct) [PMID 28877994]; SNW1 (IntAct) [PMID 28877994]; SNX9 (IntAct) [PMID 28877994]; SORBS1 (IntAct) [PMID 28877994]; SORBS2 (IntAct) [PMID 28877994]; SPACA1 (BioGRID) [PMID 33961781]; SPINT1 (IntAct) [PMID 28877994]; SPTAN1 (IntAct) [PMID 28877994]; SPTBN1 (IntAct) [PMID 28877994]; SQSTM1 (IntAct) [PMID 28877994]; SRC (IntAct) [PMID 28877994]; SRRM2 (IntAct) [PMID 28877994]; SRRT (IntAct) [PMID 28877994]; SSR1 (IntAct) [PMID 28877994]; STOML2 (IntAct) [PMID 28877994]; STON2 (IntAct) [PMID 28877994]; STX4 (BioGRID) [PMID 34079125]; SYNE4 (IntAct/BioGRID) [PMID 25416956]; TGFBR3 (IntAct/BioGRID) [PMID 26186194, 28514442, 33961781]; TGOLN2 (BioGRID) [PMID 35696571]; TMEM17 (IntAct/BioGRID) [PMID 26638075]; TMEM219 (IntAct/BioGRID) [PMID 26186194, 28514442, 33961781]; TMEM59L (IntAct/BioGRID) [PMID 26186194, 28514442, 33961781].
ITM2B interacts with TMPRSS11B (BioGRID) [PMID 34709727]; TMPRSS2 (BioGRID) [PMID 34709727]; TMPRSS4 (BioGRID) [PMID 34709727]; TNFSF18 (BioGRID) [PMID 33961781]; TNFSF8 (BioGRID) [PMID 33961781]; TYRO3 (IntAct/BioGRID) [PMID 35384245]; UBR1 (IntAct/BioGRID) [PMID 26186194, 28514442, 33961781]; UGT1A7 (BioGRID) [PMID 33961781]; UNK (BioGRID) [PMID 25737280]; ZFPL1 (BioGRID) [PMID 34079125].